Organism: Mus musculus
Source: miEAA, miRWalk Organs mature

microRNAs (1):
mmu-miR-9-5p

microRNA set: Rhombencephalon
